GO0005172 vascular endothelial growth factor receptor binding
Mus musculus, miEAA, miRWalk GO mature

microRNAs (6):
mmu-miR-150-5p mmu-miR-15a-5p mmu-miR-16-5p mmu-miR-20b-5p mmu-miR-340-5p mmu-miR-93-5p
